Organism: Homo sapiens
Source: Probes & Drugs

Targets (4):
- FFP: biochemical pActivity 4.45
- HSD17B10 (hydroxysteroid 17-beta dehydrogenase 10): biochemical pActivity 5.6
- TGR: biochemical pActivity 4.45
- PTPN11 (protein tyrosine phosphatase non-receptor type 11): biochemical pActivity 5.35

Compound: PD230078
